Disease: autosomal dominant distal hereditary motor neuronopathy 3
Species: Rattus norvegicus
Database: Alliance of Genome Resources disease annotations
Description: An autosomal dominant distal hereditary motor neuronopathy that has material basis in heterozygous mutation in the gene encoding heat-shock 27-kD protein-1 (HSPB1) on chromosome 7q11.23.
Identifier: DOID:0111207
Synonyms: DHMN2B; distal hereditary motor neuronopathy, Harding type IIB; distal hereditary motor neuronopathy type 2B; distal hereditary motor neuropathy, Harding type IIB; distal hereditary motor neuropathy type 2B; distal hereditary motor neuropathy, type IIB
Parent terms: is a autosomal dominant distal hereditary motor neuronopathy
Evidence codes: IEA electronic annotation

Associated genes (1):
- Hspb1 (heat shock protein family B (small) member 1): implicated via orthology, IEA based on HSPB1 (Hsa)
